Organism: Homo sapiens
Source: Harmonizome dataset CCLE Cell Line Gene CNV Profiles
Set type: cell line
Association: gene-cell line associations by copy number variation of gene across cell lines
Measurement: copy number variation by microarray

High copy number (47):
- ZNF596 (zinc finger protein 596)
- RPL23AP53 (ribosomal protein L23a pseudogene 53)
- RNF122 (ring finger protein 122)
- TTI2 (TELO2 interacting protein 2)
- MAK16 (MAK16 homolog)
- POFUT3 (protein O-fucosyltransferase 3)
- GOLGA6L6 (golgin A6 family like 6 (gene/pseudogene))
- GOLGA8CP (golgin A8 family member C, pseudogene)
- MRPS31P5 (mitochondrial ribosomal protein S31 pseudogene 5)
- NEK3 (NIMA related kinase 3)
- NEK5 (NIMA related kinase 5)
- TRIM6-TRIM34 (TRIM6-TRIM34 readthrough)
- TRIM6 (tripartite motif containing 6)
- DMAC1 (distal membrane arm assembly component 1)
- LOC646214 (p21 (RAC1) activated kinase 2 pseudogene)
- CXADRP2 (CXADR pseudogene 2)
- CCL4L2 (C-C motif chemokine ligand 4 like 2)
- CCL4L1 (C-C motif chemokine ligand 4 like 1)
- CCL3L3 (C-C motif chemokine ligand 3 like 3)
- CCL3L1 (C-C motif chemokine ligand 3 like 1)
- HERC2P3 (HERC2 pseudogene 3)
- KLRC3 (killer cell lectin like receptor C3)
- UHRF2 (ubiquitin like with PHD and ring finger domains 2)
- IL33 (interleukin 33)
- TAS2R46 (taste 2 receptor member 46)
- GOLGA8DP (golgin A8 family member D, pseudogene)
- TPD52L3 (TPD52 like 3)
- MIR4665 (microRNA 4665)
- RANBP6 (RAN binding protein 6)
- GOLGA6L1 (golgin A6 family like 1)
- DUSP26 (dual specificity phosphatase 26)
- GLDC (glycine decarboxylase)
- KDM4C (lysine demethylase 4C)
- CD274 (CD274 molecule)
- LOC727924
- MLANA (melan-A)
- ERMP1 (endoplasmic reticulum metallopeptidase 1)
- BRD10 (bromodomain containing 10)
- NBEAP1 (neurobeachin pseudogene 1)
- PDCD1LG2 (programmed cell death 1 ligand 2)
- RIC1 (RIC1 partner of RAB6A GEF complex)
- OR11H12 (olfactory receptor family 11 subfamily H member 12)
- CDYL2 (chromodomain Y like 2)
- KLRC2 (killer cell lectin like receptor C2)
- PARG (poly(ADP-ribose) glycohydrolase)
- PARGP1 (PARG pseudogene 1)
- KCNU1 (potassium calcium-activated channel subfamily U member 1)

Low copy number (453):
NRG1-IT3, SLC1A1, HEBP2, MIR3145, ABCG5, TCF3, SIPA1L3, XIRP2, FRMPD2B, KCNH8, MIR4791, INPP4B, MAGEA6, CYP2G1P, ZNF28, CLASP2, NHSL1, ANK2, ATP2C1, BTBD10, SPATA16, KIR3DL2, CSMD2, TANK, NRG1,
TSPEAR, PIK3CA, MIR3680-1, MIR3680-2, FOXD4, LINC01098, MAGI1, MIR1277, RPL39, SNORA69, LONRF3, PGRMC1, ZCCHC12, SOWAHD, SLC25A5-AS1, IL13RA1, SLC25A5, RNF113A, TMEM255A, RHOXF1, NKAP, NKAPP1, ZBTB33, UPF3B, UBE2A,
STEEP1, MIR766, NDUFA1, LAMP2, ATP1B4, SLC6A14, AGTR2, CT83, NKRF, SEPTIN6, KLHL13, WDR44, GLUD2, CT47B1, CT47A5, CT47A12, CT47A3, CT47A9, CT47A7, CT47A4, CT47A2, CT47A1, CT47A10, CT47A8, CT47A6,
CT47A11, AKAP14, CUL4B, GLIS3-AS1, PRR32, VSTM1, INSL4, DOCK11, KIAA1210, TFPT, TARM1, MCTS1, C1GALT1C1, FAM153A, RLN2, DCAF12L1, ZNG1A, THOC2, SH2D1A, PRPF31, CNOT3, LENG1, TSEN34, MIR371A, MIR371B,
MIR372, MIR373, MIR518A2, MIR516B1, MIR517C, MIR521-1, MIR527, MIR518E, MIR516A1, MIR522, MIR520H, MIR519A1, SLC25A43, OSCAR, NDUFA3, MIR101-2, LILRB5, INSL6, CACNG6, LILRA2, LILRA1, LILRB1, LILRP2, HNRNPA1P10, TMC4,
MBOAT7, NLRP12, LAIR2, KIR3DX1, LAIR1, MIR515-2, MIR520E, MIR519E, MIR515-1, LILRA4, MIR524, MIR517A, MIR520B, MIR518C, MIR520F, MIR526A1, MIR518B, MIR1283-1, MIR518F, MIR526B, MIR519C, MIR519D, MIR521-2, MIR520A, MIR525,
MIR523, MIR520C, LENG9, CDC42EP5, MIR518D, MIR1283-2, MIR519B, MIR518A1, MIR526A2, MIR516B2, MIR516A2, TTYH1, LENG8, MIR519A2, MYADM, LILRB2, MIR4752, ETV2, UPK1A, COX6B1, UPK1A-AS1, ZBTB32, ATP4A, LOC100506469, TMEM147,
GAPDHS, HAUS5, RBM42, PROSER3, LIN37, HSPB6, PRODH2, ARHGAP33, IGFLR1, PSENEN, U2AF1L4, PLPP6, MIR512-2, MIR498, MIR1323, MIR512-1, MIR520D, MIR517B, MIR520G, VLDLR, PUM3, KCNV2, CACNG8, MIR935, VLDLR-AS1,
CACNG7, LOC100129520, DCAF12L2, LILRB4, FFAR2, LRFN3, WDR62, POLR2I, WDR87, LOC644554, NPHS1, HCST, TYROBP, KMT2B, XIAP, CDC37L1, DPRX, ZFP30, ZNF607, ZNF781, ZNF540, ZNF571-AS1, ZNF571, ZNF573, ZNF569,
LILRA5, HAMP, USF2, LSR, KIR2DL3, TBCB, COX7A1, ZNF565, ZNF146, SBSN, RPS9, KRTDAP, DMKN, CLIP3, ALKBH6, THAP8, SDHAF1, NFKBID, APLP1, KIRREL2, LOC100128682, ZNF793, ZNF570, ZNF527, RLN1,
FAM187B, MIR1909, REXO1, LOC100288123, DOCK8-AS1, CAPNS1, LOC284379, ZNF813, ZNF331, HSF2BP, SYNE4, ZNF875, LOC284412, MIR5196, VN1R4, BIRC8, FAM90A27P, SPATA6L, ZNF845, ZNF347, LOC644189, TPM3P9, NLRP4, FAM149A, CD22,
VN1R2, ZNF665, ZNF321P, ZNF320, HPN, FXYD3, ZNF792, LGI4, FXYD7, FXYD1, GRAMD1A, SCN1B, HPN-AS1, NLRP13, IFNL1, IFNL2, ACP7, TMEM86B, DMRT2, ZNF850, FFAR1, DPF1, ZNF677, ZNF415, TSLIG3C,
RASGRP4, GGN, SPRED3, PSMD8, ZNF383, PPP6R1, HSPBP1, BRSK1, PSG9, ZNF784, DMRT3, ZNF765, SPINT2, PPP1R14A, DST, FXYD5, ZNF761, NCCRP1, SYCN, LRFN1, GMFG, IFNL3, SMIM17, ZNF470, ZNF71,
LINC00904, RFX3, ERVV-2, ERVV-1, PTPRH, ZNF160, ZNF567, NLRP5, ZNF790, CAPN12, SARS2, MRPS12, NCR1, SSC5D, SBK2, SBK3, FBXO17, ZNF628, NAT14, ZNF865, ZNF524, ISOC2, SHISA7, ZNF579, FIZ1,
FBXO27, ZNF580, ZNF581, CCDC106, EPN1, PTOV1, MIR4749, CATSPERG, KCNK6, C19orf33, YIF1B, LGALS7B, LOC728752, ZNF566, TMEM150B, KMT5C, IL11, TMEM190, COX6B2, GARIN5B, LOC400685, ZNF599, DMRT1, ZNF529, ZNF382,
SCGB2B2, WTIP, SCGB1B2P, ZNF260, ZNF181, ZNF302, ZNF30, ZNF546, PSMC4, ZFP82, MIR4530, ZFP36, PAF1, MED29, PAK4, NLRP8, UBE2S, SAMD4B, MIR4751, ZNF835, ZFP28, DYRK1B, ZNF780A, KCTD15, ZNF780B,
ZNF702P, ZNF816, ZNF816-ZNF321P, TIMM50, SUPT5H, PLEKHG2, RPS16, DLL3, LGALS14, EPS8L1, DNAAF3, PPP1R12C, SYT5, LEUTX, GALP, ZNF790-AS1, LOC441454, GRIA3, CCER2, NFKBIB, ECH1, HNRNPL, RINL, SIRT2, CLC,
SERTAD3, SERTAD1, U2AF2, NLRP9, LGALS4, MIR641, PTOV1-AS1, ZNF585B, ZNF585A, EIF3K, RPL28, TMEM238, RCN3, FCAR, PDCD2L, ZNF420, ZNF525, GARRE1, UBA2, GPI, SCGB2B3P, ZSCAN5B, ZNF542P, SIGLEC16, ZSCAN5A,
MIR4750, TBC1D17, FBL

Gene set: YD10B
cell line derived from upper_aerodigestive_tract (Cancer Cell Line Encyclopedia)
